Organism: Mus musculus
Source: Rat Genome Database disease ontology annotations
Evidence codes: IMP mutant phenotype; ISO sequence orthology

Genes annotated directly (161):
- Abca4: ISO from ClinVar PMID:11017087
- Acads: ISO from ClinVar PMID:25741868
- Acox1: ISO from ClinVar PMID:25741868
- Acta1: ISO from ClinVar PMID:10508519
- Actl6b: ISO from ClinVar PMID:25741868
- Actn2: ISO from ClinVar PMID:25741868
- Afg2a: ISO from ClinVar PMID:25741868
- Afg3l2: ISO from ClinVar PMID:20725928
- Agtpbp1: ISO from ClinVar PMID:25741868
- Ahcy: ISO from ClinVar PMID:19177456
- Alg2 (ALG2 alpha-1,3/1,6-mannosyltransferase): ISO from ClinVar PMID:25741868
- Alpl: ISO from ClinVar PMID:10679946
- Ampd1: ISO from CTD PMID:10996775
- Ankrd11: ISO from ClinVar PMID:21782149
- Ano5: ISO from ClinVar PMID:28492532
- Arid1b: ISO from ClinVar PMID:23815551
- Asah1: ISO from ClinVar PMID:25741868
- Atp1a3: ISO from ClinVar PMID:15260953
- Atp5po: ISO from ClinVar PMID:25741868
- Atp7a: ISO from ClinVar PMID:25741868
- Bicd2: ISO from ClinVar PMID:23664116
- Brf1: ISO from ClinVar PMID:25561519
- Cacna1a: ISO from ClinVar PMID:19344873
- Cacna1s: ISO from ClinVar PMID:25741868
- Camkmt: ISO from CTD PMID:26247364
- Capn3: ISO from ClinVar PMID:25741868
- Cbl: ISO from ClinVar PMID:19620960
- Cc2d2a: ISO from ClinVar PMID:16199547
- Cfl2: ISO from ClinVar PMID:28492532
- Chd7: ISO from ClinVar PMID:25741868
- Chrnd: ISO from ClinVar PMID:25741868
- Cic: ISO from ClinVar PMID:25741868
- Clcn1: ISO from ClinVar PMID:25741868
- Col12a1: ISO from ClinVar PMID:16199547
- Col4a1: ISO from ClinVar PMID:17078022
- Col6a1 (collagen, type VI, alpha 1): ISO from ClinVar PMID:11707460
- Col6a2 (collagen, type VI, alpha 2): ISO from ClinVar PMID:11381124
- Col6a3: ISO from ClinVar PMID:15689448
- Csf2: ISO from CTD PMID:8622042
- Csf3: ISO from CTD PMID:8622042
- Ctr9: ISO from ClinVar PMID:25741868
- Cyc1: ISO from ClinVar PMID:28492532
- Dars2: ISO from ClinVar PMID:25741868
- Des: ISO from ClinVar PMID:25741868
- Dmd: ISO from ClinVar PMID:16770791; ISO from CTD PMID:26930420
- Dnajb6 (DnaJ heat shock protein family (Hsp40) member B6): ISO from ClinVar PMID:25741868
- Dnm2: ISO from ClinVar PMID:16227997
- Dnmt1: ISO from ClinVar PMID:17576681
- Dok7: ISO from ClinVar PMID:16794080
- Dync1h1: ISO from ClinVar PMID:25741868
- Dysf: ISO from ClinVar PMID:16100712
- Eif2s3x: ISO from ClinVar PMID:25741868
- Evi5: ISO from ClinVar PMID:25741868
- Eya1: ISO from ClinVar PMID:17576681
- Fa2h: ISO from ClinVar PMID:15337768
- Fdxr: ISO from ClinVar PMID:25741868
- Fhl1: ISO from ClinVar PMID:25741868
- Fkrp: ISO from CTD PMID:29571322
- Foxg1 (forkhead box G1): ISO from ClinVar PMID:1356269
- Gabrg2: ISO from ClinVar PMID:11326275
- Gan: ISO from ClinVar PMID:17587580
- Gars1: ISO from ClinVar PMID:17101916
- Gbe1: ISO from ClinVar PMID:25741868
- Gmppb: ISO from ClinVar PMID:23768512
- Gnas: ISO from ClinVar PMID:11784876
- Gria3: ISO from ClinVar PMID:20716669
- Grin2b: ISO from ClinVar PMID:25741868
- Gyg1: ISO from ClinVar PMID:17576681; ISO from CTD PMID:20357282
- Hbb-b1: ISO from ClinVar PMID:14576320
- Hibch: ISO from ClinVar PMID:17160907
- Hmgcs2: ISO from ClinVar PMID:25741868
- Hnrnpa1: ISO from ClinVar PMID:25741868
- Irf2bpl: ISO from ClinVar PMID:25741868
- Kbtbd13: ISO from ClinVar PMID:25741868
- Kcna1: ISO from ClinVar PMID:23349320
- Kcnj11: ISO from ClinVar PMID:25741868
- Kcnq2 (potassium voltage-gated channel, subfamily Q, member 2): ISO from ClinVar PMID:25741868
- Kcnq3: ISO from ClinVar PMID:28492532
- Kif1a: ISO from ClinVar PMID:21820098
- Kmt2a (lysine (K)-specific methyltransferase 2A): ISO from ClinVar PMID:25741868
- Kmt2e: ISO from ClinVar PMID:25741868
- Lama2: ISO from ClinVar PMID:25741868
- Lmna: ISO from ClinVar PMID:25741868
- Lmx1b: ISO from ClinVar PMID:25741868
- Lrp2: ISO from ClinVar PMID:24406863
- Lrsam1: ISO from ClinVar PMID:25741868
- Magel2: ISO from ClinVar PMID:27195816
- Med12: ISO from ClinVar PMID:28492532
- Mefv (Mediterranean fever): ISO from ClinVar PMID:22995991
- Mfn2: ISO from ClinVar PMID:25741868
- Mme: ISO from ClinVar PMID:25741868
- Morc2a: ISO from ClinVar PMID:25741868
- Mpz: ISO from ClinVar PMID:10071056
- mt-Atp6: ISO from ClinVar PMID:19626676
- mt-Co2: ISO from ClinVar PMID:25741868
- mt-Tk: ISO from ClinVar PMID:12784281
- mt-Tl1: ISO from ClinVar PMID:10799437
- Myh7: ISO from ClinVar PMID:20474083
- Myo9b: ISO from ClinVar PMID:25741868
- Myot: ISO from CTD PMID:15111675
- Neb (nebulin): ISO from ClinVar PMID:24033266
- Nrxn2 (neurexin II): ISO from ClinVar PMID:25741868
- Nsd2: ISO from ClinVar PMID:25741868
- Ocrl: ISO from ClinVar PMID:25741868
- Opa1: ISO from ClinVar PMID:12036970
- Otog: ISO from ClinVar PMID:25741868
- Palb2: ISO from ClinVar PMID:25741868
- Pdha1: ISO from ClinVar PMID:25741868
- Pfkm: ISO from ClinVar PMID:17576681
- Pigg: ISO from ClinVar PMID:25741868
- Pla2g6: ISO from ClinVar PMID:25741868
- Pmp22: ISO from ClinVar PMID:10399754; ISO from CTD PMID:12427913
- Polr3a: ISO from ClinVar PMID:21855841
- Ppp1r10: ISO from ClinVar PMID:25741868
- Ppp2r5c: ISO from ClinVar PMID:25741868
- Ppp2r5d: ISO from ClinVar PMID:19344873
- Pten: ISO from ClinVar PMID:21828076
- Ptpn11: ISO from ClinVar PMID:11704759
- Pura: ISO from ClinVar PMID:25741868
- Pyroxd1: ISO from ClinVar PMID:25741868
- Qrich1: ISO from ClinVar PMID:25741868
- Rab5b: ISO from ClinVar PMID:25741868
- Rnf213 (ring finger protein 213): ISO from ClinVar PMID:25741868
- Rorb: ISO from ClinVar PMID:25741868
- Rp1: ISO from ClinVar PMID:11527933
- Rps6ka3: ISO from ClinVar PMID:16879200
- Rtn2: ISO from ClinVar PMID:25741868
- Ryr1: ISO from ClinVar PMID:17033962
- Sacs: ISO from ClinVar PMID:18465152
- Sart3: ISO from ClinVar PMID:37296101
- Sbf1: ISO from ClinVar PMID:17576681
- Scn11a: ISO from ClinVar PMID:25741868
- Scn4a (sodium channel, voltage-gated, type IV, alpha): ISO from ClinVar PMID:25741868
- Selenon: ISO from ClinVar PMID:12192640
- Setd5: ISO from ClinVar PMID:25741868
- Ski: ISO from ClinVar PMID:25741868
- Slc12a1: ISO from ClinVar PMID:19096086
- Slc25a4: ISO from ClinVar PMID:25741868
- Slc2a1: ISO from ClinVar PMID:25741868
- Slc38a8: ISO from ClinVar PMID:25741868
- Slc5a2: ISO from ClinVar PMID:14569097
- Smchd1: ISO from ClinVar PMID:23143600
- Sod1: ISO from CTD PMID:29434186
- Spart: ISO from ClinVar PMID:18413476
- Spop: ISO from ClinVar PMID:25741868
- Sptbn4: ISO from ClinVar PMID:28540413
- Stxbp1: ISO from ClinVar PMID:20887364
- Surf1: ISO from ClinVar PMID:17576681
- Syne1: ISO from ClinVar PMID:25741868
- Tardbp: ISO from ClinVar PMID:18802454
- Tbcd: ISO from CTD PMID:27666374
- Tnfrsf1a: IMP PMID:21097524
- Tnxb: ISO from ClinVar PMID:24088041
- Tpm2: ISO from ClinVar PMID:22832343
- Trpv4: ISO from ClinVar PMID:10463355
- Ttn: ISO from CTD PMID:17444505; ISO from ClinVar PMID:23396983
- Tubb4a: ISO from ClinVar PMID:22791712
- Ube3a: ISO from ClinVar PMID:25212744
- Vcp: ISO from ClinVar PMID:25741868; ISO from CTD PMID:25884947
- Vps13d: ISO from ClinVar PMID:25741868
- Wars1: ISO from ClinVar PMID:25741868

Genes annotated directly: ISO from ClinVar (35):
- Gpd1 (glycerol-3-phosphate dehydrogenase 1 (soluble))
- Rttn (rotatin)
- Asxl3 (ASXL transcriptional regulator 3)
- Atp13a2 (ATPase type 13A2)
- Kansl1 (KAT8 regulatory NSL complex subunit 1)
- Camk2b (calcium/calmodulin-dependent protein kinase II, beta)
- Arx (aristaless related homeobox)
- Syt2 (synaptotagmin II)
- Actb (actin, beta)
- Pogz (pogo transposable element with ZNF domain)
- mt-Co1 (cytochrome c oxidase I, mitochondrial)
- Nhs (NHS actin remodeling regulator)
- Pmpcb (peptidase (mitochondrial processing) beta)
- Megf10 (multiple EGF-like-domains 10)
- Fus (fused in sarcoma)
- Fitm2 (fat storage-inducing transmembrane protein 2)
- Stag2 (STAG2 cohesin complex component)
- Gdi1 (GDP dissociation inhibitor 1)
- Kdm5b (lysine demethylase 5B)
- Flnc (filamin C, gamma)
- Scyl1 (SCY1-like 1 (S. cerevisiae))
- Puf60 (poly-U binding splicing factor 60)
- Coq8b (coenzyme Q8B)
- Usp9x (ubiquitin specific peptidase 9, X chromosome)
- Phf8 (PHD finger protein 8)
- Washc5 (WASH complex subunit 5)
- Ihh (Indian hedgehog)
- Hecw2 (HECT, C2 and WW domain containing E3 ubiquitin protein ligase 2)
- Zbtb20 (zinc finger and BTB domain containing 20)
- Rac1 (Rac family small GTPase 1)
- Trrap (transformation/transcription domain-associated protein)
- Clcn4 (chloride channel, voltage-sensitive 4)
- Kat6a (K(lysine) acetyltransferase 6A)
- Maf (MAF bZIP transcription factor)
- Sox11 (SRY (sex determining region Y)-box 11)

Further genes annotated to more specific terms (21):
- Acad9 (acyl-Coenzyme A dehydrogenase family, member 9)
- Aptx (aprataxin)
- Cep290 (centrosomal protein 290)
- Coq2 (coenzyme Q2 4-hydroxybenzoate polyprenyltransferase)
- Coq4 (coenzyme Q4)
- Coq5 (coenzyme Q5 methyltransferase)
- Coq6 (coenzyme Q6 monooxygenase)
- Coq7 (demethyl-Q 7)
- Coq8a (coenzyme Q8A)
- Coq9 (coenzyme Q9)
- Cplane1 (ciliogenesis and planar polarity effector 1)
- Micu1 (mitochondrial calcium uptake 1)
- Mybpc3 (myosin binding protein C, cardiac)
- Naa80 (N(alpha)-acetyltransferase 80, NatH catalytic subunit)
- Pdss1 (prenyl (solanesyl) diphosphate synthase, subunit 1)
- Pdss2 (prenyl (solanesyl) diphosphate synthase, subunit 2)
- Pex6 (peroxisomal biogenesis factor 6)
- Ppargc1a (peroxisome proliferative activated receptor, gamma, coactivator 1 alpha)
- Rbck1 (RanBP-type and C3HC4-type zinc finger containing 1)
- Trdn (triadin)
- Tsc2 (TSC complex subunit 2)

Disease: Muscle Weakness
A vague complaint of debility, fatigue, or exhaustion attributable to weakness of various muscles. The weakness can be characterized as subacute or chronic, often progressive, and is a manifestation of many muscle and neuromuscular diseases. (From Wyngaarden et al., Cecil Textbook of Medicine, 19th ed, p2251)
Identifier: DOID:9005532
Synonyms: Muscle Weaknesses; Muscular Weakness; Muscular Weaknesses
Parent terms: is a muscular disease; is a Neuromuscular Manifestations; is a Pathologic Processes
Child terms with annotated genes: coenzyme Q10 deficiency disease (12); catecholaminergic polymorphic ventricular tachycardia 5 (1); auroneurodental syndrome (1); myopathy with extrapyramidal signs (1); nuclear type mitochondrial complex I deficiency 20 (6); Polyglucosan Body Myopathy 2 (1); Polyglucosan Body Myopathy 1 with or without Immunodeficiency (1)
